# sensory perception of light stimulus

Organism: Macaca mulatta
Source: Gene Ontology annotations
Aspect: biological process
Evidence codes: IBA biological aspect of ancestor; IEA electronic annotation

The series of events required for an organism to receive a sensory light stimulus, convert it to a molecular signal, and recognize and characterize the signal. This is a neurological process.

Genes annotated directly (1):
- USH1G (USH1 protein network component sans): involved in, IBA; IEA

Genes annotated directly: involved in, IEA (10):
ADGRV1 CDH23 CLRN1 GRM6 MYO7A PCDH15 PDE6D USH1C USH2A WHRN

Further genes annotated to more specific terms (82):
A0A1D5QH92 A0A5F8AJB8 ABCA4 ARL6 ATF6 ATP8A2 BBS2 CABP1 CABP2 CABP4 CACNA1F CACNA2D4 CCDC66 CNGA1 CNGA3 CNGB3 COL11A1 COL1A1 COL2A1 CRYAA CRYBA1 CRYBA2 CRYBA4 CRYBB1 CRYBB2
CRYBB3 CRYGA CRYGB CRYGC CRYGD CRYGN CRYGS GJA3 GNAT1 GNAT2 GNAT3 GPATCH11 GPR179 GUCA1A GUCA1B GUCA1C GUCY2D GUCY2F IMPG1 IMPG2 KCNK9 LOC114669927 LOC711450 NXNL2 NYX
OPA1 OPA3 OPN1LW OPN1MW OPN1SW OPN4 OPN5 PDE6A PDE6B PDE6C PDE6G PDE6H PRCD PRPH2 RD3 RDH11 RDH12 RGR RGS9BP RHO ROM1 RPE65 RPGR RRH RS1
SLC24A1 SLC4A10 TH TRPM1 TULP1 WFS1 ZNF319

Identifier: GO:0050953
Parent terms: is a sensory perception
Child terms with annotated genes: visual perception (86); detection of light stimulus involved in sensory perception (15)
